# Ceroid lipofuscinosis neuronal 3

Organism: Homo sapiens
Source: Enrichr library Rare Diseases AutoRIF ARCHS4 Predictions
Set type: genes associated with a disease
Resource: https://amp.pharm.mssm.edu/geneshot/

Genes (200):
ABCD1, ABHD12, ABR, ACADVL, ACP2, ACP5, AGPAT3, AMDHD2, AMPD3, ANAPC2, ANXA11, AP1B1, AP5Z1, APH1A, APLP2, APOC1, APOE, ARHGAP31, ARHGEF10L, ARHGEF11, ARHGEF2, ARL8A, ASAH1, ATP6AP1, BCAP31,
BCL3, C1QA, C1QC, CAPG, CAPNS1, CCR1, CCR5, CCRL2, CD14, CD163, CD4, CD63, CD68, CD81, CD84, CEBPB, CHMP4B, CLCN7, CLPTM1, CMKLR1, CREG1, CSF1R, CST3, CTSA, CTSB,
CTSD, CTSH, CTSL, CTSZ, CYFIP1, CYP27A1, DPP7, EHD1, EMILIN2, ENG, FAM20C, FCGRT, FLVCR2, FOLR2, FPR3, FTH1, FTL, FUCA1, FURIN, GAA, GAK, GBA1, GM2A, GNS, GPNMB,
GPR84, GPX1, GRAMD4, GRINA, GRN, HEXA, HEXB, HM13, HMOX1, HS1BP3, ICAM1, IER3, IFI30, IFNGR2, INF2, INSIG1, KCNK13, KIAA0930, LAMP1, LGALS9, LGMN, LHFPL2, LILRB4, LILRB5, MAFG,
MAN2B1, MAPKAPK2, METRNL, MGAT1, MINK1, MMP14, MMP19, MMP9, MOB3C, MSC, MYO9B, NAGLU, NAPA, NFKB2, NINJ1, NPC2, NPL, NR1H3, NUCB1, OGFR, OSCAR, OSGIN1, PDXK, PFKFB3, PI4K2A,
PILRA, PIM3, PKD2L1, PLA2G7, PLAUR, PLD3, PLEKHM2, PLEKHO2, PLXND1, PNPLA6, PPARD, PPIF, PSAP, PXDC1, RAB20, RAB35, RAB5C, RAB7B, RAPGEF1, RASSF4, RELB, RNASE1, RNH1, RP11-295K3.1, SBNO2,
SDF4, SIGLEC1, SIRPA, SLAMF8, SLC15A3, SLC38A10, SLC43A2, SLC49A3, SLC66A2, SLCO2B1, SPHK1, SPSB1, SQOR, SQSTM1, SRC, SRXN1, STAB1, TAOK2, TBC1D2, TBC1D9B, TFE3, TGOLN2, TICAM1, TMBIM1, TMEM127,
TMEM51, TMEM63B, TNFRSF14, TNIP1, TNS3, TOLLIP, TOM1, TPCN1, TPP1, TPRA1, TREM2, TRIP10, TRPM2, TSPAN4, TTYH3, TYMP, UAP1L1, UNC93B1, USF2, VAC14, VSIG4, WBP2, WDR81, ZC3H12A, ZDHHC5
